# Peripheral cecs, Choroid

Organism: Mus musculus
Source: singleCellBase
Tissue: Choroid

Markers, PMID 32268117 (4):
Hey1, Sox17, Gkn3, Gja4

Markers, PMID 32268117 (2):
Ca4, Plvap

Markers, PMID 32268117 (2):
Selp, Vwf

Markers, PMID 32268117 (1):
Prox1

Subtypes: Arteries CECs; Capillaries CECs; Veins CECs; Lymphatics CECs
Papers: Single-Cell RNA Sequencing Maps Endothelial Metabolic Plasticity in Pathological Angiogenesis
